L-DOPA receptor activity
Mus musculus, Gene Ontology annotations

Combining with L-DOPA to initiate a change in cell activity. L-DOPA is the modified amino acid (2S)-2-amino-3-(3,4-dihydroxyphenyl) propanoic acid, and is the precursor to dopamine, norepinephrine (noradrenaline) and epinephrine.

Identifier: GO:0035643
Synonyms: L-beta-(3,4-Dihydroxyphenyl)alanine receptor activity
Parent terms: is a neuropeptide receptor activity
Aspect: molecular function
Evidence codes: IBA biological aspect of ancestor; IEA electronic annotation; ISO sequence orthology; ISS sequence or structural similarity

Genes annotated directly (1):
- Gpr143 (G protein-coupled receptor 143): enables, ISS; IBA; IEA; ISO
